Organism: Mus musculus
Source: DIANA-TarBase v9

Targets supported by HITS-CLIP (10):
- Hbs1l (Hbs1-like (S. cerevisiae))
- Ttn (titin)
- Tnrc6a (trinucleotide repeat containing 6a)
- Nrap (nebulin-related anchoring protein)
- Hectd4 (HECT domain E3 ubiquitin protein ligase 4)
- Plag1 (pleiomorphic adenoma gene 1)
- Tmed5 (transmembrane p24 trafficking protein 5)
- Tmem87b (transmembrane protein 87B)
- Psmc5 (protease (prosome, macropain) 26S subunit, ATPase 5)
- Ptdss1 (phosphatidylserine synthase 1)

Targets supported by qCLASH (1):
Nopchap1

microRNA: mmu-miR-190a-5p
